Classic Kaposi sarcoma
Homo sapiens, Enrichr library Rare Diseases AutoRIF ARCHS4 Predictions

Set type: genes associated with a disease
Resource: https://amp.pharm.mssm.edu/geneshot/

Genes (200):
ACSL1, ADA2, ADAM8, ADGRE2, ADORA2A, ADPRH, AMPD3, AOAH, AP5B1, APOBR, AQP9, ARAP1, ARHGAP27, ARHGAP30, ARHGAP31, ARRB2, BCL3, C1QA, C1QC, C3AR1, C5AR1, CCR1, CCR5, CCRL2, CD14,
CD163, CD274, CD4, CD40, CD53, CD68, CD86, CEBPB, CH507-9B2.1, CSF1R, CSF2RB, CSK, CTSB, CTSH, CTSS, CTSZ, CYBA, CYBB, CYTH1, CYTH4, DHX58, DOCK2, EFHD2, EHBP1L1, EHD1,
ELF4, ELL, EMILIN2, FCER1G, FCGRT, FERMT3, FGR, FMNL1, GBP2, GMIP, GNAI2, GPR132, GPR84, GPSM3, GRAMD1A, GRN, HCK, HCLS1, HELZ2, HLA-A, HLA-B, HLA-DRB1, HLA-E, ICAM1, IER3,
IFI30, IFNGR2, IL10RA, IL1RN, IL4R, IL6R, IRAK2, IRF1, IRF5, IRF7, ITGAX, LAP3, LAPTM5, LCP1, LCP2, LGALS9, LILRA6, LILRB1, LILRB2, LILRB3, LILRB4, LITAF, LRRC25, LSP1, LYN,
MAN2B1, MAPKAPK2, MGAT1, MMP19, MOB3C, MPEG1, MSC, MX2, MYO1G, MYO9B, NADK, NCF1, NCF1B, NCF1C, NCF2, NCKAP1L, NFKB1, NFKB2, NFKBIE, NINJ1, NOD2, NPL, OAS1, OAS2, OASL,
OGFR, OSCAR, PARP10, PARP12, PARP14, PFKFB3, PIK3AP1, PIK3R5, PILRA, PIM3, PLAUR, PLEKHO1, PLEKHO2, PPM1M, PPP1R18, PRKCD, PSAP, PTAFR, PTPN1, PTPN6, RAPGEF1, RASSF5, RELB, RHOG, RIN3,
RNF19B, RPS6KA1, SBNO2, SECTM1, SH3BP1, SIGLEC1, SIGLEC9, SIRPA, SLAMF7, SLC15A3, SLC2A6, SLC43A2, SOCS3, SOD2, SPHK1, SPI1, SQOR, SRC, STAB1, STAT5A, STAT6, STK40, STX11, STXBP2, TAP1,
TBXAS1, TCIRG1, TGFB1, THEMIS2, TICAM1, TLR2, TLR4, TLR8, TMEM127, TNF, TNFAIP2, TNFAIP8, TNFRSF14, TNFRSF1B, TNIP1, TOM1, TRAF1, TRIM25, TYMP, TYROBP, UNC93B1, VASP, VAV1, WAS, ZC3H12A
